# Graves' disease

Organism: Homo sapiens
Source: DISEASES (Jensen lab), knowledge channel; confidence from 1 to 5

An autoimmune disease of endocrine system that involves production of excessive amount of thyroid hormones, located in thyroid gland.

Genes annotated directly: confidence 5, MedlinePlus (8):
- CD40 (CD40 molecule)
- CTLA4 (cytotoxic T-lymphocyte associated protein 4)
- HLA-DRB1 (major histocompatibility complex, class II, DR beta 1)
- IL2RA (interleukin 2 receptor subunit alpha)
- PTPN22 (protein tyrosine phosphatase non-receptor type 22)
- SCGB3A2 (secretoglobin family 3A member 2)
- TG (thyroglobulin)
- TSHR (thyroid stimulating hormone receptor)

Identifier: DOID:12361
Synonyms: autoimmune hyperthyroidism; Basedow's disease; Basedow disease; Basedows disease; exophthalmic goiter; exophthalmic goiters
Parent terms: is a autoimmune disease of endocrine system; is a goiter; is a hyperthyroidism; is a orbital disease
